Organism: Mus musculus
Source: MSigDB 2026.2.Mm, GO biological process

Members (15):
Akr1c18, Bdh1, Cbr1, Cbr1b, Cbr3, Cyp4f15, Gatd1, Glo1, Hagh, Haghl, Hsd17b6, Nqo2, Oxct1, Park7, Pnkd

Gene set: GOBP_KETONE_CATABOLIC_PROCESS
ketone catabolic process
Exact source: GO:0042182
